# ACTH-independent macronodular adrenal hyperplasia 1

Organism: Mus musculus
Source: Alliance of Genome Resources disease annotations
Evidence codes: IEA electronic annotation

An ACTH-independent macronodular adrenal hyperplasia that has material basis in somatic mutation in the GNAS gene on chromosome 20q13.32.

Associated genes (1):
- Gnas (GNAS complex locus): implicated via orthology, IEA based on GNAS (Hsa)

Identifier: DOID:0111623
Synonyms: ACTH-independent adrenal Cushing syndrome, somatic; ACTH-independent Cushing syndrome; ACTH-independent macronodular adrenocortical hyperplasia; adrenal Cushing syndrome, due to AIMAH; adrenocorticotropic hormone-independent macronodular adrenal hyperplasia; AIMAH
Parent terms: is a ACTH-independent macronodular adrenal hyperplasia; is a Cushing Syndrome
